GO term: regulation of cardiac muscle cell action potential
Species: Sus scrofa
Database: Gene Ontology annotations
Description: Any process that modulates the frequency, rate or extent of action potential creation, propagation or termination in a cardiac muscle cell. This typically occurs via modulation of the activity or expression of voltage-gated ion channels.
Identifier: GO:0098901
Parent terms: is a regulation of action potential
Regulates: regulates cardiac muscle cell action potential
Child terms with annotated genes: regulation of AV node cell action potential (2); regulation of bundle of His cell action potential (2); regulation of Purkinje myocyte action potential (1); regulation of SA node cell action potential (2); regulation of cardiac muscle cell action potential involved in regulation of contraction (4); regulation of atrial cardiac muscle cell action potential (3); regulation of ventricular cardiac muscle cell action potential (8)
Aspect: biological process
Evidence codes: IEA electronic annotation

Genes annotated directly (2):
- TMEM161B (transmembrane protein 161B): involved in, IEA
- SLC4A3 (solute carrier family 4 member 3): involved in, IEA

Further genes annotated to more specific terms (14):
- AKAP9 (A-kinase anchoring protein 9)
- ANK2 (ankyrin 2)
- CACNA1C (calcium voltage-gated channel subunit alpha1 C)
- CAV3 (caveolin 3)
- CTNNA3 (catenin alpha 3)
- DSC2 (desmocollin 2)
- DSP (desmoplakin)
- GJA5 (gap junction protein alpha 5)
- HCN4 (hyperpolarization activated cyclic nucleotide gated potassium channel 4)
- JUP (junction plakoglobin)
- PKP2 (plakophilin 2)
- RANGRF (RAN guanine nucleotide release factor)
- RYR2 (ryanodine receptor 2)
- TRPM4 (transient receptor potential cation channel subfamily M member 4)
